Transcription factor: SP140 (SP140 nuclear body protein)
Species: Homo sapiens
Database: ChEA3 tissue library, retina
Content: genes co-expressed with the factor in samples of this tissue

Co-expressed genes (300):
SPANXN2, IL1B, C6orf141, TMEM156, SLAMF7, CNIH3, CCL3, CCRL2, ANKRD30BP2, STARD8, DMRT1, DGKA, LPIN1, RAG1, GDNF, NOTCH4, BLK, ARHGAP22, MC3R, MAGEC1, GCKR, AC006548.19, CDK15, SSX6P, ITGAD,
FRG2, MTAP, IGFL3, MILR1, TIE1, SWSAP1, CAPSL, PLCZ1, RFPL4A, NLRP11, RP11-241F15.9, GINS3, IFIT2, MGAM, SP100, SPC25, PRR19, CALHM5, MECOM, ANKFN1, DCDC2C, AP1M1, TRABD2A, ANKRD30B, IFI44L,
DHFR2, MAGEC2, TOPAZ1, PHEX, PSMD9, BTBD19, PIK3C2G, ZNF365, AP005901.1, PROSER3, CENPM, CD226, RERGL, CLEC2B, RP11-693N9.2, TIPE1, CYP27C1, SOAT2, CACNG8, NLRP3, UGT2B15, CD22, DDX60L, NUPR1, ADAM29,
HAL, IL15, RP11-443P15.2, C2orf78, ATP5MGL, CCT6B, MS4A10, DUX4, SERPINA9, TMPRSS11BNL, FAM169BP, NCKAP1L, MUCL3, TRGV5P, DAPK2, XKR3, C10orf53, VWA3B, BTNL8, ACP3, HERC2P8, HERC2P5, NXPE3, CCNYL2, MTND5P8,
KCNK6, MTCO2P12, TDRD12, AC073072.6, MACC1, RHOH, CCL5, MTND5P14, SLC9A4, KCNJ15, CYP2C9, RP11-15G8.1, CD1A, DIRC3, POU2AF1, EIF3EP2, FAM153B, AC079753.4, MTCO3P31, MARK2P4, FAAP24, REXO1L1P, ITIH6, HLA-F, IL21R,
AL354828.1, HLA-DMA, OR11A1, SLC38A6, SLC44A3-AS1, AL596220.1, MTND5P11, GNRHR2, FCN1, ACKR2, TPM4P1, ANKRD44, CDHR3, MUSK, ALPK1, CD180, MTCO3P13, RAD51D, ST8SIA6, IL36B, C5AR1, LPAL2, AC016712.1, AC009518.3, ZNF675,
RP11-159F24.2, RNF125, TRPM8, WFDC11, POLR3K, ADAMTS14, MOGAT3, PAEP, PPIAL4G, ANKEF1, RILPL2, SLC16A7, UGT1A1, AC009299.4, MTND1P22, XKR9, BTNL9, PLEKHA8P1, ADAMTS16, SPINK1, ITK, NECTIN4-AS1, CORIN, MGAT4C, PLEKHM1P1,
ADCY4, BP-21201H5.1, MTND4P23, AGBL1, ACSM2B, NHSL2, GPR4, RP11-153M7.3, TARM1, LST1, AP000705.8, RPL3L, RP11-74M13.4, C4orf36, DNAH3, C16orf54, FBXL18, SPTLC3, ATAD3C, RP5-1000K24.2, SULT1B1, RP3-499B10.3, ANKRD20A3P, CA6, POTEC,
AL356289.1, ANKLE1, GALR1, SHC4, TOPORSLP, TAC4, PLA2G7, GTSF1, AC073065.3, RPL21P135, PTRH1, SPATA33, C3AR1, ANKS4B, PMM2, ABCC9, RP11-492D6.3, SMG9, HSH2D, MTND5P32, SLC11A1, FBXO40, PRKCH, NCF1, USP17L11,
ZP3RP, AC098614.2, FAM120C, TRGV8, HLA-DPA1, R3HDM2P2, PLA2G4D, TRIM22, FUT2, B4GALT4, EXOC3L4, PDE12, TOGARAM2, ADH4, PIPSL, ACSM5P1, AC083899.1, SLC19A3, LCE4A, COL6A4P1, SLC28A2, KCNJ6, RGSL1, RPL23AP66, IQCF1,
S100A7A, IKZF3, FFAR4, COL6A5, RP11-12A20.7, NLRC5, RP11-177B4.1, SLC14A2, CHST12, MEFV, CDNF, AL023806.1, CCL22, MUC3A, SIGLEC10, KIR3DX1, CTLA4, CD2, RXYLT1, RGS13, TPH2, MTND5P19, CFAP54, GPX6, GLIPR1L2,
ZNF90P3, OFCC1, AC079248.1, VNN3P, GDPGP1, HHLA2, LINC02898, MS4A2, AL049794.1, SAMHD1, MX2, RP11-169D4.4, STAB2, NAALADL2, PPP5D1P, MCFD2, HAMP, MC2R, GBP4, ST13P12, A1BG, OLA1P3, FLI1, TMPRSS13, LPO
